# Nitric Acid

Organism: Homo sapiens
Source: Harmonizome dataset CTD Gene-Chemical Interactions
Set type: chemical
Association: gene-chemical associations by manual literature curation
Measurement: association by literature curation

Genes (7):
ACP5, BGLAP, CA1, CA2, CA4, CA5A, CA9

Link: http://ctdbase.org/detail.go?type=chem&acc=D017942
